Organism: Mus musculus
Source: Gene Ontology annotations
Aspect: biological process
Evidence codes: IEA electronic annotation; IMP mutant phenotype; ISO sequence orthology; ISS sequence or structural similarity

Genes annotated directly (8):
- Nkx2-5 (NK2 homeobox 5): involved in, IMP PMID:18689573
- Adrb1 (adrenergic receptor, beta 1): involved in, IEA
- Atp1a1 (ATPase, Na+/K+ transporting, alpha 1 polypeptide): acts upstream of or within, IMP (positively regulates heart contraction) PMID:10360172
- Apln (apelin): involved in, ISS; ISO; IEA
- Apela (apelin receptor early endogenous ligand): involved in, ISS; ISO; IEA
- Hrc (histidine rich calcium binding protein): involved in, IEA; ISO
- Gsk3a (glycogen synthase kinase 3 alpha): involved in, IMP PMID:20516643
- Tgfb2 (transforming growth factor, beta 2): involved in, ISS; IEA; ISO

Further genes annotated to more specific terms (38):
- Slc1a1 (solute carrier family 1 (neuronal/epithelial high affinity glutamate transporter, system Xag), member 1)
- Trpm4 (transient receptor potential cation channel, subfamily M, member 4)
- Avpr1a (arginine vasopressin receptor 1A)
- Ccn2 (cellular communication network factor 2)
- Crhr2 (corticotropin releasing hormone receptor 2)
- Hey2 (hairy/enhancer-of-split related with YRPW motif 2)
- Edn1 (endothelin 1)
- Nmu (neuromedin U)
- Adm2 (adrenomedullin 2)
- Edn3 (endothelin 3)
- Adrb2 (adrenergic receptor, beta 2)
- Chga (chromogranin A)
- Rrad (Ras-related associated with diabetes)
- Tacr3 (tachykinin receptor 3)
- Sirt1 (sirtuin 1)
- Hsp90aa1 (heat shock protein 90, alpha (cytosolic), class A member 1)
- Adra1b (adrenergic receptor, alpha 1b)
- Ace2 (angiotensin converting enzyme 2)
- Kcnq1 (potassium voltage-gated channel, subfamily Q, member 1)
- Ptpn1 (protein tyrosine phosphatase, non-receptor type 1)
- Edn2 (endothelin 2)
- Pde4d (phosphodiesterase 4D, cAMP specific)
- Atp5pf (ATP synthase peripheral stalk subunit F6)
- Nppa (natriuretic peptide type A)
- Scn5a (sodium channel, voltage-gated, type V, alpha)
- Tpm1 (tropomyosin 1, alpha)
- Rgs4 (regulator of G-protein signaling 4)
- Uts2 (urotensin 2)
- Rgs2 (regulator of G-protein signaling 2)
- Ryr2 (ryanodine receptor 2, cardiac)
- Adra1a (adrenergic receptor, alpha 1a)
- Adm (adrenomedullin)
- Smtn (smoothelin)
- Gch1 (GTP cyclohydrolase 1)
- Ucn (urocortin)
- Chrna7 (cholinergic receptor, nicotinic, alpha polypeptide 7)
- Ada (adenosine deaminase)
- Scn3b (sodium channel, voltage-gated, type III, beta)

GO term: positive regulation of heart contraction
Any process that activates or increases the frequency, rate or extent of heart contraction.
Identifier: GO:0045823
Synonyms: positive regulation of cardiac contraction; up regulation of heart contraction; up-regulation of heart contraction; upregulation of heart contraction
Parent terms: is a regulation of heart contraction; is a positive regulation of blood circulation
Regulates: positively regulates heart contraction
Child terms with annotated genes: positive regulation of the force of heart contraction by chemical signal (4); positive regulation of heart rate (33); positive regulation of cardiac muscle contraction (10)
